Curated Gene Ontology annotations of one organism
Evidence codes: ISS sequence or structural similarity

GTPase activity (molecular function, GO:0003924)
- ras (Ras-like protein): enables, ISS

Organism: Limanda limanda
